Organism: Homo sapiens
Source: ChEA3 tissue library, hematopoietic
Content: genes co-expressed with the factor in samples of this tissue

Co-expressed genes (300):
SNX18P14, ELK2AP, IGLV3-4, AC004870.5, RP11-677O4.4, IGLCOR22-2, MAPKAPK5P1, HNRNPABP1, PCMTD1P1, CNOT7P2, OR4F16, OR4F29, AC064850.4, CTB-60B18.22, KCNK16, ACTR3BP3, RP11-702C7.2, OPN1MW3, RAC1P9, HINT3, CTC1, CYP2G2P, MEIOSIN, ASS1P5, RP11-451H23.2,
EXOC7P1, RPL12P23, IFNL4, SNRPGP2, RP11-707M1.1, HES7, RP4-799P18.5, RPL12P34, AC073150.6, DUX4L45, TUBA3C, RP11-500M8.6, CTB-54O9.9, PGLYRP2, CEACAM18, ARL6IP1P2, ZNF324B, PKLR, ZNF280A, RP11-748H22.1, CTC-534B23.1, RP13-582O9.6, OR51A5P, NEFHP1, ALOX12P1,
WDR74, RNASEH1P1, RP11-69H7.2, LA16C-60G3.7, CFAP157, SFTPC, GFY, RP5-874C20.7, ZNF75A, RTL3, SOX8, HBG2, H2AC25, HBZP1, CPOX, KLF14, EMX2, HMGB4, TAGLN2P1, PES1P1, NTMT2, TMEM107, AC024067.1, CACNA1I, CALB2,
RP5-875O13.6, RP11-9E13.4, NF1P8, SLC16A11, KCNH2, SLC25A48, SPTB, SACK1A, H4C13, SMPX, UBTFL9, RP11-536P16.5, ANK1, ANHX, CACNA1E, SAMD13, PPM1N, RHAG, GBP1P1, AQP2, SOWAHB, FOXD4L4, RP11-320A16.1, BATF2, KLHL4,
TFRC, H4C1, RPS3AP46, H3C12, HK1, LMO3, OXCT2, PNMT, RP11-436M15.1, H4C4, RP11-438L7.3, AP004290.1, AKAP4, H4C9, KLF1, HMGN1P14, PROS1, H4C6, TMC5, AADACL3, H4C11, ST13P2, FGF18, SPTA1, UBTFL11,
TLCD4, PCMTD1P2, GRIA4, SLC6A19, H3C9P, TPSG1, H1-5, H3C10, CLCN4, ADAMTS18, MGAT3, MYO1D, AC091493.1, HES6, RBP3, MICG, CELF5, VCY, VCY1B, SLC25A37, PLLP, ABC13-47488600E17.1, RPL3P8, CACNG7, H2AC12,
LDB1, FARSBP1, PKHD1L1, RP4-539M6.18, SDC3, UBAC1, CTC-559E9.12, EFR3B, GCM1, H2BC9, MDGA2, DSCAML1, PCDHA11, RAB6B, DPP9, AC006014.7, ICAM5, QRFP, ZNF66, ADRB1, CFAP99, SCAND3, ERVW-2, GM2AP2, TSPAN17,
XK, H4C14, CFAP77, UROS, TFR2, HBG1, SCUBE1, SEC63P2, SLC22A8, H4C2, ERFE, RPL13P6, RP11-32D4.1, PNKDP1, LXN, KLK6, F8A2, CT62, RGS7BP, MINPP1, KEL, FGFR3, H2AC11, SIAE, KLK5,
HTATSF1P1, PCSK9, ANKRD30BP3, MAP2K2, SLC22A23, DNAAF19, ST13P18, MTHFD2P1, COL18A1, CD36, H1-6, TGIF2LY, GYPA, H2AC4, CSKMT, H2BC10, KLHL25, TFAP2C, DNAJC6, SLC6A10P, ENPP1, H1-3, CELF4, IL1RAPL1, H3C15,
H3C14, LHX8, ADD2, NXF2B, EPB41, EPOR, ABCB10, GPT, CCNA2, RPSAP39, ESPN, OAT, OR2AT4, DES, PAX9, H3C13, GCM2, H2BC27P, ADAM20P3, H3C2, LRRC4B, ATP5F1AP3, SORCS2, PAK5, RP11-539E17.3,
NOVA1, SLC4A1, AC004556.1, CLCN3, DNAJB12, ARHGAP44, NRSN1, SEMA4G, NUDT4B, NUDT4P2, GPR85, POU2F3, RAP1GAP, NUTM2A, ASS1P12, DPP6, MMP23B, H3C7, PCDH17, ANO7L1, STK11, BMP2K, SLC35G6, H2BC3, RP11-528A10.1,
RP11-43P5.1, EXTL1, KB-1683C8.1, PCDHB10, H2BC11, MTCO3P39, SLC6A9, ARHGEF12, CLTC, FLRT1, H4C8, PPIL6, ESX1, AJM1, NBAS, NIFKP4, OPRK1, COL5A3, API5P1, H1-2, H3C3, VCX3A, PCNX2, H2AC13, CDKL1

Transcription factor: GATA5 (GATA binding protein 5)
